Finger Agnosia
Homo sapiens, DisGeNET, all sources

UMLS: C0234509
Class: Finding

Score 0.1 to 0.3 (7):
- APP (amyloid beta precursor protein)
- PSEN1 (presenilin 1)
- PSEN2 (presenilin 2)
- SORL1 (sortilin related receptor 1)
- ABCA7 (ATP binding cassette subfamily A member 7)
- TOMM40 (translocase of outer mitochondrial membrane 40)
- TREM2 (triggering receptor expressed on myeloid cells 2)
